# HMX1 (H6 family homeobox 1)

Organism: Homo sapiens
Source: ChEA3 tissue library, liver
Content: genes co-expressed with the factor in samples of this tissue

Co-expressed genes (300):
OR7E89P RP11-769N22.2 RP1-172I22.1 RP11-402D21.3 CTB-31C7.3 CTD-2555K7.1 RP11-659G9.1 RP11-432M8.17 RP11-200A13.2 RP4-800G7.1 RP11-561N12.2 ZFAND6P1 GAPDHP55 LLNLF-191C12.1 RP11-652G5.1 RPL6P12 RP11-497K15.1 AC073072.1 PIN4P1 NNAT RPS7P6 AC013470.6 RP11-492M23.2 RP11-365F18.1 IGFL3
AC097523.1 IL4 RPL37P23 EIF4A2P2 PRRX2 RP11-242D8.3 RPSAP49 RP11-386I14.3 CDC42P6 RPL5P26 RPS5P2 ODAM PSPH LARP4P RPL3P8 CTD-3035D6.1 RP11-346D6.4 ERP27 OR7E11P CH17-260O16.1 RPL7P26 RP4-734P14.4 FUT9 EVX1 MPST
ATP6V1G1P7 RPL21P44 ACTBP7 NPPB CFAP52 RPL34P18 PSPHP1 RPS3AP25 GPR75-ASB3 RPL37P6 CDK4P1 VN1R48P RP3-423B22.5 RPL5P11 AMZ2P2 MPZL2 CIMAP3 OSCP1 DPCD QPCTL GAPDHP74 VENTXP4 TRBV8-2 ZNF736P9Y PRSS2
EEF1A1P28 GAPDH CTC-458A3.1 ACER1 FFAR1 NIPSNAP2 GLB1 RP11-287D1.3 FOXD4L6 RPS19P3 SLC22A13 NEK6 RPS3AP29 AC005086.2 CTD-3006G17.2 NPY RNF183 MSMP AK6 COLEC12 SDR42E2 ELAPOR2 ARHGAP19-SLIT1 GDF15 EXOSC5
CD320 UNCX CAPZA3 LBX1 PRKCG EIF4BP6 ADAMTS18 CFL1P1 POU2AF3 THOC3 RAX AC007279.2 CCR3 ADAMTS20 RP11-314A20.1 PIGF CA9 RP11-64B16.2 CCNJL BHLHE23 CCNG1 CDK7 SYNPR LAMB4 CTD-2013N17.1
DNAH11 FAM209A AL031664.1 RP1-130H16.18 MSX2 RPL18A PAX3 HDAC2 CXCL1 ZNF677 IRX4 PTCHD4 AC016549.1 HOXA11 RP11-365F18.3 RPL3P7 RPS2P7 YTHDF2P1 HOXA10 ZFP37 SALL3 PCDHA2 ANXA2P2 AKAP12 BCL2L14
MCTS2 COPS4 R3HDM2P1 CWC27 FTH1P1 ALX4 RP11-51O6.1 MMRN1 RP11-460N11.2 OLIG2 APLN RP11-56B16.2 PODXL GLCE NSUN7 MEST PIERCE1 RP11-362F19.2 CCDC140 KYAT3 DCAF13 RPS3AP47 TINAGL1 MORN4 ZNF565
PPIAP11 RP11-314N13.10 AL513122.1 NOA1 RNASEH1P1 SPATC1L CTD-2410N18.5 CNN3 RPF2 DUSP12 SNAPC1 CRIM1 SPRR2F IFT57 TXNDC5 RAD54B ULBP1 MNX1 EGFL7 NUDT11 PFKM NUDCD1 MTF2 FKBP14 EPB41L3
ZNF404 LAMA4 HOXA9 TPI1 C1QTNF2 MICOS10-NBL1 AC007969.5 TUBB2B SLC32A1 AC004967.7 BTBD10 DCHS1 GPR3 CTD-2192J16.15 CLXN HOXB1 UBC C1GALT1C1 ENO1 CCSER1 EPHA8 ALKBH1 WDR45B WDR54 SINHCAF
CRB2 KRTCAP3 TTLL9 UBE3D PHOSPHO2 MAD2L1 CETN3 COX20P1 MAD2L1BP ZMYM1 SLC7A3 TMPRSS5 METTL3 DRG1 RP11-437B10.1 HSPD1P16 TCTN3 RP11-345J4.5 ULBP3 NXN PPIL4 FEZF1 ZNF143 CORO7-PAM16 ALX1
TOMM34 PLOD2 BNIP3 EPHA6 SNRPE RALYL B3GALNT2 ZFP82 SPATA24 AP005901.1 PRSS1 CDC23 BIRC7 SERPINB9 GRSF1 MIF NKX6-1 PAM SLC7A11 ZNF93 ADGRG6 RPS20P31 CCDC138 FOCAD BMP4
KCNMB3 CCDC110 SLC6A6 GAPDHP64 GSTM3 ZNF408 ZC2HC1A EDN1 AMZ2P1 TAF9 ZNF485 ACTC1 PLEKHG7 SNX25 TSEN34 HOXD8 HOXD11 ZNF496 CDK20 GAREM2 TNFRSF10C AACSP1 LRRC66 SUPT3H ZUP1
